# NCI-H522

Organism: Homo sapiens
Source: Harmonizome dataset Sanger Dependency Map Cancer Cell Line Proteomics
Set type: cell line
Association: gene-cell line associations by differential expression of genes across cell lines
Measurement: protein expression by mass spectrometry

Higher abundance (99):
WDR43, CNNM4, RBM28, CPSF1, SON, FILIP1L, NUP133, CEBPZ, TPR, NOP56, NUP54, ILF2, AATF, SEH1L, UQCR10, TBL3, RANBP2, PCYOX1, NUP88, WDR12, TRA2A, SMC6, ESF1, UTP3, ANKHD1,
RRP15, FTSJ3, HNRNPR, PTRH2, NOC2L, ELAVL1, NUP35, THOC6, CAPN7, NUP37, BPHL, NUP93, THOC2, DDX52, UTP18, AHCTF1, THOC1, GAR1, NUP205, DDX41, RRP1B, DHX15, NXF1, RBM34, LOC105376171,
ACOT13, PDCD11, RBM15B, BANF1, HNRNPC, NUP85, NUP62, EIF4A3, REXO4, RAE1, NUP98, ZNF638, RBM14, RPS19BP1, RRP8, WAPL, UBTF, DDX10, IMP3, THOC5, NUP107, MPHOSPH10, NHP2, BCORL1, DTNBP1,
TSR1, PNO1, FMNL2, MECP2, SLC25A29, DKC1, NUP188, RRP1, NME3, IMP4, GPC4, WDR36, ILF3, HEATR1, ZFR, B3GAT3, COX20, HAX1, NOP58, AFG3L2, KRR1, NOL11, NUP43, DIAPH3

Lower abundance (99):
- MAP1S (microtubule associated protein 1S)
- ZNF146 (zinc finger protein 146)
- BRD4 (bromodomain containing 4)
- SLAIN2 (SLAIN family member 2)
- COPG1 (coat protein complex I subunit gamma 1)
- TRIM23 (tripartite motif containing 23)
- TRIM56 (tripartite motif containing 56)
- STK24 (serine/threonine kinase 24)
- GBF1 (golgi brefeldin A resistant guanine nucleotide exchange factor 1)
- DNPEP (aspartyl aminopeptidase)
- TMPPE (transmembrane protein with metallophosphoesterase domain)
- XPOT (exportin for tRNA)
- YIPF1 (Yip1 domain family member 1)
- POLD3 (DNA polymerase delta 3, accessory subunit)
- LOC105375686 (uncharacterized LOC105375686)
- C1orf52 (chromosome 1 open reading frame 52)
- MAEA (macrophage erythroblast attacher, E3 ubiquitin ligase)
- ADAM15 (ADAM metallopeptidase domain 15)
- DNAJC21 (DnaJ heat shock protein family (Hsp40) member C21)
- YBX3 (Y-box binding protein 3)
- GOLPH3 (golgi phosphoprotein 3)
- RAI14 (retinoic acid induced 14)
- TRAPPC8 (trafficking protein particle complex subunit 8)
- FNTA (farnesyltransferase, CAAX box, subunit alpha)
- NUDCD1 (NudC domain containing 1)
- PARP4 (poly(ADP-ribose) polymerase family member 4)
- GABPA (GA binding protein transcription factor subunit alpha)
- XYLT1 (xylosyltransferase 1)
- THNSL1 (threonine synthase like 1)
- TAGLN2 (transgelin 2)
- COX6B1 (cytochrome c oxidase subunit 6B1)
- LOC100131795
- PSMD5 (proteasome 26S subunit, non-ATPase 5)
- PIP4K2A (phosphatidylinositol-5-phosphate 4-kinase type 2 alpha)
- ZFAND1 (zinc finger AN1-type containing 1)
- ATG16L1 (autophagy related 16 like 1)
- LRRFIP2 (LRR binding FLII interacting protein 2)
- TACC3 (transforming acidic coiled-coil containing protein 3)
- PHPT1 (phosphohistidine phosphatase 1)
- GPALPP1 (GPALPP motifs containing 1)
- YWHAB (tyrosine 3-monooxygenase/tryptophan 5-monooxygenase activation protein beta)
- LSM14A (LSM14A mRNA processing body assembly factor)
- PRNP (prion protein (Kanno blood group))
- PBRM1 (polybromo 1)
- ELAC2 (elaC ribonuclease Z 2)
- PKM (pyruvate kinase M1/2)
- RPL23A (ribosomal protein L23a)
- MBNL1 (muscleblind like splicing regulator 1)
- MITF (melanocyte inducing transcription factor)
- FHL3 (four and a half LIM domains 3)
- MPP1 (MAGUK p55 scaffold protein 1)
- PPP2CA (protein phosphatase 2 catalytic subunit alpha)
- ZNF207 (zinc finger protein 207)
- TMX2 (thioredoxin related transmembrane protein 2)
- CASP6 (caspase 6)
- DNAJB6 (DnaJ heat shock protein family (Hsp40) member B6)
- ARHGEF1 (Rho guanine nucleotide exchange factor 1)
- LINC00919 (long independently transcribed non-coding RNA 919)
- GOLGA3 (golgin A3)
- YRDC (yrdC N6-threonylcarbamoyltransferase domain containing)
- VPS18 (VPS18 core subunit of CORVET and HOPS complexes)
- WDHD1 (WD repeat and HMG-box DNA binding protein 1)
- BCAT2 (branched chain amino acid transaminase 2)
- SMARCE1 (SWI/SNF related BAF chromatin remodeling complex subunit E1)
- SEC24C (SEC24 homolog C, COPII component)
- RAI1 (retinoic acid induced 1)
- UBE2E1 (ubiquitin conjugating enzyme E2 E1)
- PTGR3 (prostaglandin reductase 3)
- PSME4 (proteasome activator subunit 4)
- DNAJC13 (DnaJ heat shock protein family (Hsp40) member C13)
- RBM3 (RNA binding motif protein 3)
- AP3M1 (adaptor related protein complex 3 subunit mu 1)
- COPS3 (COP9 signalosome subunit 3)
- RNASEH2C (ribonuclease H2 subunit C)
- MTDH (metadherin)
- TIAL1 (TIA1 cytotoxic granule associated RNA binding protein like 1)
- TRPC3 (transient receptor potential cation channel subfamily C member 3)
- ARL6IP4 (ARF like GTPase 6 interacting protein 4)
- RPS6KA3 (ribosomal protein S6 kinase A3)
- ASCC2 (activating signal cointegrator 1 complex subunit 2)
- TSSC4 (tumor suppressing subtransferable candidate 4)
- FAM114A2 (family with sequence similarity 114 member A2)
- TAB1 (TGF-beta activated kinase 1 (MAP3K7) binding protein 1)
- CNN1 (calponin 1)
- PREP (prolyl endopeptidase)
- PADI2 (peptidyl arginine deiminase 2)
- RBM47 (RNA binding motif protein 47)
- ARID2 (AT-rich interaction domain 2)
- TRMT6 (tRNA methyltransferase 6 non-catalytic subunit)
- INTS12 (integrator complex subunit 12)
- RMDN1 (regulator of microtubule dynamics 1)
- DDX55 (DEAD-box helicase 55)
- YWHAZ (tyrosine 3-monooxygenase/tryptophan 5-monooxygenase activation protein zeta)
- VPS26B (VPS26 retromer complex component B)
- WIPF2 (WAS/WASL interacting protein family member 2)
- APC2 (APC regulator of Wnt signaling pathway 2)
- RNGTT (RNA guanylyltransferase and 5'-phosphatase)
- PCYT2 (phosphate cytidylyltransferase 2, ethanolamine)
- MRRF (mitochondrial ribosome recycling factor)

Link: https://cellmodelpassports.sanger.ac.uk/passports/SIDM00116
